Organism: Homo sapiens
Source: Rat Genome Database disease ontology annotations
Evidence codes: EXP inferred from experiment; IAGP association of genotype and phenotype; IDA direct assay; IMP mutant phenotype; ISS sequence or structural similarity

Genes annotated directly (21):
- DNMT3A (DNA methyltransferase 3 alpha): EXP from CTD PMID:26457647
- EZH2 (enhancer of zeste 2 polycomb repressive complex 2 subunit): EXP from CTD PMID:26457647
- RAC2 (Rac family small GTPase 2): EXP from CTD PMID:26457648
- NRAS (NRAS proto-oncogene, GTPase): EXP from CTD PMID:19775298; IAGP from ClinVar PMID:17332249
- SH2B3 (SH2B adaptor protein 3): EXP from CTD PMID:26457647; IAGP from ClinVar PMID:23908464
- KRAS (KRas proto-oncogene, GTPase): EXP from CTD PMID:26457647; IAGP from ClinVar PMID:11668624; IAGP from ClinVar PMID:15696205; 2 more
- RUNX1 (RUNX family transcription factor 1): EXP from CTD PMID:26457647
- GATA2 (GATA binding protein 2): EXP from CTD PMID:26457647; IAGP from ClinVar PMID:20040766; IAGP from ClinVar PMID:21670465
- AKAP12 (A-kinase anchoring protein 12): disease progression, IDA PMID:26891149
- PTPN11 (protein tyrosine phosphatase non-receptor type 11): EXP from CTD PMID:22315502; IAGP from OMIM; IAGP from ClinVar PMID:11704759; 15 more
- JAK3 (Janus kinase 3): EXP from CTD PMID:23832011 | disease progression, IAGP PMID:23832011
- ZRSR2 (zinc finger CCCH-type, RNA binding motif and serine/arginine rich 2): EXP from CTD PMID:26457647
- RRAS2 (RAS related 2): EXP from CTD PMID:26457647
- ARHGAP26 (Rho GTPase activating protein 26): EXP from CTD; IAGP from ClinVar; IAGP from OMIM
- NF1 (neurofibromin 1): EXP from CTD PMID:22315502; IAGP from ClinVar; IAGP from OMIM; 32 more
- SETBP1 (SET binding protein 1): EXP from CTD PMID:23832011
- ASXL1 (ASXL transcriptional regulator 1): EXP from CTD PMID:26457647; IAGP from ClinVar PMID:25741868
- FLT3 (fms related receptor tyrosine kinase 3): ISS from MouseDO
- CBL (Cbl proto-oncogene): EXP from CTD PMID:20694012; IAGP from ClinVar; IAGP from OMIM; 13 more
- RRAS (RAS related): EXP from CTD PMID:26457647
- CSF2 (colony stimulating factor 2): EXP from CTD PMID:22315502 | treatment, IMP PMID:9389708

Disease: juvenile myelomonocytic leukemia
A myelodysplastic/myeloproliferative neoplasm that is characterized by the uncontrolled growth of monocytes.
Identifier: DOID:0050458
Synonyms: JMML; juvenile chronic myelogenous leukemia; juvenile myelomonocytic leukemias
Parent terms: is a myelodysplastic/myeloproliferative neoplasm; is a myeloid leukemia
Child terms with annotated genes: Noonan Syndrome-Like Disorder with or without Juvenile Myelomonocytic Leukemia (2)
